Gene list: TG(14:0/20:0/18:3(9Z,12Z,15Z))
Species: Homo sapiens
Database: Harmonizome dataset HMDB Metabolites of Enzymes
Link: http://www.hmdb.ca/metabolites/HMDB42204
Set type: metabolite
Association: protein-metabolite associations by manual literature curation
Measurement: association by literature curation

Genes (34):
PNPLA3, PNLIPRP1, MOGAT3, DGAT2, APOE, LIPE, LIPG, SLC27A1, CPT2, APOB, APOA5, PNLIP, DGAT1, PNLIPRP2, MTTP, LIPC, APOA4, CD36, LIPA, APOA1, MGLL, CPT1A, CPT1B, P4HB, PLB1,
APOC3, LPL, PNPLA4, CES1, MOGAT1, LIPF, MOGAT2, CETP, CEL
